GO term: histidine phosphotransfer kinase activity
Species: Candida dubliniensis CD36
Database: Gene Ontology annotations
Description: Serves as a phospho-His intermediate enabling the transfer of phospho group between a hybrid kinase and a response regulator.
Identifier: GO:0009927
Parent terms: is a protein kinase activity; is a molecular transducer activity
Aspect: molecular function
Evidence codes: IEA electronic annotation

Genes annotated directly (1):
- YPD1 (Ypd1p): enables, IEA
